Organism: Gallus gallus
Source: Gene Ontology annotations
Aspect: molecular function
Evidence codes: IBA biological aspect of ancestor; IDA direct assay; IEA electronic annotation; ISS sequence or structural similarity

Genes annotated directly (13):
- HNRNPU (heterogeneous nuclear ribonucleoprotein U): enables, IBA; IEA
- DNMT1 (DNA methyltransferase 1): enables, IEA; ISS
- EED (embryonic ectoderm development): contributes to, IEA
- ZNF750 (zinc finger protein 750): enables, IBA; IEA
- TAF10 (TATA-box binding protein associated factor 10): enables, IBA; IEA
- YY2 (YY2 transcription factor): contributes to, IEA
- EGR1 (early growth response 1): enables, ISS
- GLI2 (GLI family zinc finger 2): enables, ISS
- HNF4A (hepatocyte nuclear factor 4 alpha): enables, IDA (occurs in nucleus) PMID:24418194
- BMI1 (BMI1 proto-oncogene, polycomb ring finger): enables, ISS; IBA
- CEBPA (CCAAT/enhancer binding protein alpha): enables, IDA (occurs in nucleus) PMID:24418194
- MYOD1 (myogenic differentiation 1): enables, IEA; ISS
- TP53 (tumor protein p53): enables, IBA; ISS

Genes annotated directly: enables, IEA (31):
A0A8V0XX09 A0A8V0YHD2 ATF2 ATF4 CHD7 ERCC3 ERCC4 FOXO1 GTF2B HDAC1 HNF1B IKZF3 ISL1 KDM1A L3MBTL2 LHX3 MED1 NR3C1 NUP98 POU4F2 PRDM1 RBL1 RBL2 SETDB1 SIRT1
STAT1 SUZ12 TRIM28 ZC3H4 ZIC3 ZNF609

Genes annotated directly: enables, IBA (4):
MORF4L1, MSL3, PCGF2, TP73

GO term: promoter-specific chromatin binding
Binding to a section of chromatin that is associated with gene promoter sequences of DNA.
Identifier: GO:1990841
Parent terms: is a chromatin binding
